GO term: RNA splicing, via transesterification reactions with guanosine as nucleophile
Species: Schizosaccharomyces pombe
Database: Gene Ontology annotations
Description: Splicing of RNA via a series of two transesterification reactions with exogenous guanosine as the initiating nucleophile.
Identifier: GO:0000376
Parent terms: is a RNA splicing, via transesterification reactions
Aspect: biological process
Evidence codes: EXP inferred from experiment

Genes annotated directly (1):
- mtf2 (translation protein): involved in, EXP PMID:29458562
